microRNA set: regulation of centromeric sister chromatid cohesion (GO:0070602)
Species: Homo sapiens
Database: miEAA, GO Annotations indirect mature

microRNAs (83):
hsa-miR-1322, hsa-miR-6740-5p, hsa-miR-3144-3p, hsa-miR-181a-5p, hsa-miR-4668-5p, hsa-miR-3688-5p, hsa-miR-3148, hsa-miR-150-3p, hsa-miR-208a-3p, hsa-miR-183-3p, hsa-miR-221-3p, hsa-miR-122b-5p, hsa-miR-1246, hsa-miR-34b-5p, hsa-miR-7108-5p, hsa-miR-16-5p, hsa-miR-374a-3p, hsa-miR-101-3p, hsa-miR-4307, hsa-miR-155-5p, hsa-miR-215-5p, hsa-miR-532-3p, hsa-miR-499a-5p, hsa-let-7b-5p, hsa-miR-548l,
hsa-miR-1226-3p, hsa-miR-3140-3p, hsa-miR-4765, hsa-miR-3973, hsa-miR-3162-3p, hsa-miR-3662, hsa-miR-6501-3p, hsa-miR-506-5p, hsa-miR-24-3p, hsa-miR-4255, hsa-miR-8062, hsa-miR-34c-3p, hsa-miR-375-3p, hsa-miR-497-5p, hsa-miR-370-3p, hsa-miR-624-3p, hsa-miR-195-5p, hsa-miR-200a-5p, hsa-miR-8088, hsa-miR-15b-5p, hsa-miR-891a-3p, hsa-miR-5586-3p, hsa-miR-107, hsa-miR-4798-5p, hsa-miR-567,
hsa-miR-200a-3p, hsa-miR-331-3p, hsa-miR-7849-3p, hsa-miR-4496, hsa-miR-30a-5p, hsa-miR-320a-3p, hsa-miR-520h, hsa-miR-124-3p, hsa-miR-520g-3p, hsa-miR-582-3p, hsa-miR-142-3p, hsa-miR-6838-5p, hsa-miR-615-3p, hsa-miR-34a-5p, hsa-miR-5010-3p, hsa-miR-192-5p, hsa-miR-214-3p, hsa-miR-641, hsa-miR-2113, hsa-miR-2278, hsa-miR-15a-5p, hsa-miR-875-5p, hsa-miR-424-5p, hsa-miR-3617-5p, hsa-miR-744-5p,
hsa-miR-208b-3p, hsa-miR-4474-3p, hsa-miR-34a-3p, hsa-miR-512-5p, hsa-miR-103a-3p, hsa-miR-1229-3p, hsa-miR-607, hsa-miR-885-5p
